ZSCAN30 (zinc finger and SCAN domain containing 30)
Homo sapiens, ChEA3 tissue library, innate immunity

Content: genes co-expressed with the factor in samples of this tissue

Co-expressed genes (300):
KPNA5, ORC4, FGF13, ATP10B, FSIP2, CFAP54, EFHC1, ZNF471, ASTN2, TMEM45A, DNASE1, ASB3, TMEM182, ODF2L, TBC1D8B, MIPOL1, FRK, SULT1B1, TMEM212, LCLAT1, FAM228B, TRMT9B, CCDC30, WDPCP, NOPCHAP1,
SLC35A3, INTU, RPAP2, MCF2L2, RIMS2, ADAM32, ZDHHC15, MBD5, ZNF397, DNAL1, ZNF37BP, RUFY2, TBC1D32, CCDC122, CHST6, BMPR1B, INPP5F, GPALPP1, NEDD4, ACVR2B, ZBTB8B, CCDC180, FAM241A, PTPN14, CCDC169,
CDKL5, ABCC9, RNFT2, FAM227A, GSTO2, EFNA5, UNC80, POTEC, CFAP69, OSBPL6, TNRC6B, RASEF, PLEKHH2, TTLL5, ADAMTSL3, LLNLF-187D8.1, ZNF462, MGAT4C, PCDHA4, CYB5R5, OPHN1, RIC3, SKINT1L, RILPL1, SPIRE2,
ZNF70, RNF152, FBXO15, SMAD9, REXO1L1P, ZBTB8A, KCNE4, TOGARAM2, CNOT7, FBXL2, CYP46A1, ZNF519, CYP3A5, HTN1, CACNA1A, HERC2P8, KCNJ6, ZNF891, PGM5P2, HERC2P5, RAPGEF4, CSMD3, LIX1, NHSL1, TTC19,
ANKS1B, SLC9A4, PRKAR2A, ANKRD36BP2, GLIPR1L2, KLRD1, GSDMB, CCDC90B, SLC24A2, RP11-111M22.2, ZC3H8, AAK1, TEX9, MGA, KCNV1, GYG2P1, FGF12, ZBTB25, USP49, GABBR2, DNMT3A, HERC4, GNRHR2, TACC2, ZNF347,
KIAA1328, MMS22L, MAB21L3, ZNF793, SRGAP1, RP11-749H20.3, WTIP, ZNF8, RP11-307A17.2, RPGRIP1L, SYT14, MANSC1, AFG2A, SPINK9, PRRT2, RAD54L2, RP11-124L9.2, YIPF4, EYA1, GRAMD4P3, TFDP2, SCAI, LHX9, ZNF83, AC008565.1,
NEUROD1, GPLD1, SPATA17, FTO, NAALADL2, NME7, SHISA2, SPTLC3, MYLK3, CDHR3, C4orf36, COL8A1, ZNF605, EXPH5, GUSBP3, PLAG1, FANK1, CDH19, TFAP4, NAV3, STK33, IRAK1BP1, ZNF667, TRIM59, ZNF527,
HNRNPA1P54, NCAM1, HTN3, ZNF493, CFAP92, AP002962.1, FBXL17, ANKRD30B, NAPG, ARID5B, TLCD2, PDZD8, PRDM5, CDH7, NPFFR1, ZNF829, RP5-994D16.11, EFCAB6, AC006509.7, DPP6, ZNF426, RP11-24B13.2, MORC4, NMD3, MTRFR,
ARHGAP28, BLOC1S6, TRAPPC3L, ARHGEF10, PCDHA5, DPPA4, NRN1, PLD5, ARHGEF26, MARCKSL1P2, EEF1A1P31, IGSF9, ORC2, GEMIN6, CSPG4P12, CEP41, AC004386.4, EFCAB12, RP11-324H7.1, FLVCR1, RPS6KA5, CA5B, PIAS2, VLDLR, RNF215,
ERBB3, WDR31, CSTPP1, SVOP, RYR3, FBXL18, RP11-154D6.2, AKR1B15, PCSK5, UGGT2, KSR2, SLC35D4, MSI1, ZC3H11D, TMEM68, SLC4A1, CFAP74, FANCD2, C3orf70, ERCC4, SRRM4, SPP2, CA14, SCYL3, KIF6,
SLC3A1, PTPN3, BRWD1, SLC13A5, C12orf76, IFT22, RP11-628J14.1, COL28A1, EML6, LRRC74BNL, ZNF26, SHOX, RP11-354K4.1, SIX3, CNDP1, ZNG1C, PCDHB1, GJD2, ZNF264, KIR3DX1, ANK3, PLEKHA6, PUS7L, XRCC2, RIC8B,
ZNF568, HSD17B2, KLHL30, SHH, CDIN1, PROX1, ZNF431, AC156455.2, ZNF546, Z97634.3, RP5-928E24.4, AMN1, PLCE1, RP11-229P13.2, MARVELD2, FGF8, ZNF562, BTBD9, CPEB1, CLDN11, ZNF445, NOS1, HYKK, SAG, TCTN1
